regulation of cardiac muscle hypertrophy (GO:0010611)
Homo sapiens, miEAA, GO Annotations indirect mature

microRNAs (5):
hsa-miR-181b-5p, hsa-miR-193b-3p, hsa-miR-26b-5p, hsa-miR-335-5p, hsa-miR-421
